Kinase: MET (MET proto-oncogene, receptor tyrosine kinase)
Species: Homo sapiens
Database: KEA3, The Kinase Library library
Content: substrates predicted from peptide-array kinase motifs

Predicted substrates (70):
PTK2 SKAP1 FCRL3 ARNT CD3G GAB1 SYNE2 ADD2 PTK2B GDI2 DDX41 CD226 NAALADL2 TNRC6B PAG1 N4BP3 ABCC2 ARHGAP30 DOK3 CD22 AHNAK PARD6B EPPK1 ZCCHC3 PDCD5
ARHGAP33 SCARF1 TRPV2 JUNB CD300LF CNOT9 NIPSNAP1 EIF3I IRS4 DNAJC5 PALMD MCC JUN LRBA LAX1 LAMTOR1 ARHGAP35 SIT1 LAT LILRB2 LSM14B MCEMP1 BAIAP2 GAB2 GSTP1
PDCD1 ARHGEF15 BLNK SEC14L3 DLG3 DCBLD1 DAB1 ACAP2 NOX4 SIPA1L1 SMG9 CD33 SRSF9 SHC1 LARP1 LPXN SEC14L2 GTF2I JCAD IRS2
